# 90S preribosome

Organism: Aspergillus nidulans FGSC A4
Source: Gene Ontology annotations
Aspect: cellular component
Evidence codes: IBA biological aspect of ancestor; IEA electronic annotation

A large ribonucleoprotein complex considered to be the earliest preribosomal complex. In S. cerevisiae, it has a size of 90S and consists of the 35S pre-rRNA, early-associating ribosomal proteins most of which are part of the small ribosomal subunit, the U3 snoRNA and associated proteins.

Genes annotated directly (1):
- ANIA_06334 (GTPase BMS1): part of, IBA; IEA

Genes annotated directly: part of, IEA (9):
ANIA_00350 ANIA_01474 ANIA_02759 ANIA_05871 ANIA_08183 ANIA_09398 mrd1 spb4 ura7

Genes annotated directly: part of, IBA (7):
ANIA_03938, ANIA_04065, ANIA_04460, ANIA_06266, ANIA_10232, nop9, rrp36

Further genes annotated to more specific terms (16):
ANIA_07458, ANIA_01434, ANIA_08293, ANIA_04298, ytm1, ANIA_01272, ANIA_00946, ANIA_06171, noc4, nop7, ANIA_05010, ANIA_00305, ANIA_10546, ANIA_00647, ANIA_03455, erb1

Identifier: GO:0030686
Parent terms: is a preribosome
Child terms with annotated genes: Noc1p-Noc2p complex (1); Noc4p-Nop14p complex (2); Pwp2p-containing subcomplex of 90S preribosome (5); UTP-C complex (3); Mpp10 complex (3); PeBoW complex (3)
